Relations of Homo sapiens FKBP10 in curated interaction databases, through Pathway Commons

FKBP10 interacts with ACTR3 (BioGRID) [PMID 22863883]; ALAD (BioGRID) [PMID 35831314]; ALDH18A1 (BioGRID) [PMID 31536960]; ARPC4 (BioGRID) [PMID 22863883]; BAP1 (BioGRID) [PMID 35446349]; BZW1 (BioGRID) [PMID 31536960]; C9orf78 (BioGRID) [PMID 35831314]; CALR3 (BioGRID) [PMID 31056421, 34079125]; CALU (BioGRID) [PMID 34079125]; CCL18 (BioGRID) [PMID 33961781]; CDC42 (BioGRID) [PMID 31478661]; CFC1 (BioGRID) [PMID 33961781]; CHCHD2 (BioGRID) [PMID 27499296]; COA7 (BioGRID) [PMID 22939629]; COG4 (BioGRID) [PMID 35831314]; COL1A1 (IntAct) [PMID 26848503]; CTSS (BioGRID) [PMID 34709727]; DDX5 (BioGRID) [PMID 22863883]; DNAAF5 (BioGRID) [PMID 22863883]; DNAJB11 (BioGRID) [PMID 33957083]; DNAJC3 (BioGRID) [PMID 33957083]; DNAJC5 (BioGRID) [PMID 31536960]; DUSP13A (BioGRID) [PMID 27432908]; DUSP13B (BioGRID) [PMID 27432908]; ECE1 (BioGRID) [PMID 22939629].
FKBP10 interacts with EFL1 (BioGRID) [PMID 22863883]; ELN (HPRD) [PMID 11071917]; ELSPBP1 (BioGRID) [PMID 33961781]; EMC1 (BioGRID) [PMID 27342126]; EMC2 (BioGRID) [PMID 27342126]; EPHA10 (IntAct/BioGRID) [PMID 35384245]; FAM163B (BioGRID) [PMID 33961781]; FBXO6 (BioGRID) [PMID 32409323]; FKBP9 (BioGRID) [PMID 31536960]; GGH (BioGRID) [PMID 33961781]; GRPEL1 (BioGRID) [PMID 31536960]; GTF2H4 (BioGRID) [PMID 31536960]; H2AX (IntAct/BioGRID) [PMID 20000738]; HNF4A (BIND) [PMID 14988562]; HNRNPH1 (BioGRID) [PMID 26760575]; HSPA5 (BioGRID) [PMID 33957083]; HSPA8 (BioGRID) [PMID 32687490]; HSPBP1 (BioGRID) [PMID 22863883]; IGF1R (BioGRID) [PMID 35384245]; IGLL5 (BioGRID) [PMID 33961781]; IL5RA (BioGRID) [PMID 33961781]; INSR (IntAct/BioGRID) [PMID 35384245]; ITFG1 (BioGRID) [PMID 25437307]; LAMP1 (IntAct/BioGRID) [PMID 29568061]; LANCL2 (BioGRID) [PMID 35831314].
FKBP10 interacts with LMBR1L (BioGRID) [PMID 31073040]; LPP (BioGRID) [PMID 22863883]; LRRC59 (BioGRID) [PMID 34079125]; MGARP (BioGRID) [PMID 31536960]; MMGT1 (BioGRID) [PMID 27342126]; MYC (BioGRID) [PMID 35013218]; MYCN (BioGRID) [PMID 35013218]; NPLOC4 (BioGRID) [PMID 22863883]; NT5DC3 (BioGRID) [PMID 31536960]; NUCB2 (BioGRID) [PMID 31536960]; NUDCD1 (IntAct) [PMID 29021621]; OGT (BioGRID) [PMID 32994395]; P3H1 (BioGRID) [PMID 22863883]; PDIA4 (BioGRID) [PMID 34079125]; PLD4 (BioGRID) [PMID 35007762]; PPME1 (BioGRID) [PMID 22863883]; PPP1R7 (BioGRID) [PMID 22863883]; PPP2R1A (BioGRID) [PMID 31536960]; PTPRO (BioGRID) [PMID 27432908, 28675297]; QPRT (BioGRID) [PMID 31536960]; RCN2 (BioGRID) [PMID 31536960]; RPN2 (BioGRID) [PMID 36168628]; SDF4 (BioGRID) [PMID 31536960]; SEC61B (BioGRID) [PMID 34079125]; SLC2A4 (BioGRID/HPRD) [PMID 16396496].
FKBP10 interacts with SLX1A (IntAct/BioGRID) [PMID 19596235]; SLX1B (IntAct/BioGRID) [PMID 19596235]; SNRPF (BioGRID) [PMID 35271311]; SPRED1 (IntAct) [PMID 32814053]; STRBP (BioGRID) [PMID 35831314]; SYNE3 (BioGRID) [PMID 34079125]; TAX1BP1 (BioGRID) [PMID 33545068]; TCTN1 (IntAct/BioGRID) [PMID 26638075]; TGOLN2 (BioGRID) [PMID 35696571]; TMCC2 (IntAct/BioGRID) [PMID 28514442, 33961781]; TMEM106B (BioGRID) [PMID 33545068]; TP53 (BioGRID) [PMID 32807901]; TRIM25 (BioGRID) [PMID 29117863]; TRIM67 (BioGRID) [PMID 36215168]; TTLL12 (BioGRID) [PMID 22863883]; UCHL1 (BioGRID) [PMID 32120844]; UQCRC2 (BioGRID) [PMID 31536960]; USP48 (BioGRID) [PMID 36607699]; VAPA (BioGRID) [PMID 34079125]; VPS35 (BioGRID) [PMID 31536960]; ZPR1 (BioGRID) [PMID 22863883].
FKBP10 is in a complex with PLOD2 (CORUM) [PMID 28378777].